Poor speech
Homo sapiens, DisGeNET, all sources

UMLS: C1848207
Class: Finding

Score 0.1 to 0.3 (208):
ADD3, ADK, AGTR2, RERE, ATP6V1A, ATP6V1B2, ATP6V1E1, CAD, CHKB, CLCN4, CLIC2, CSF1R, CTNNB1, DAG1, DIAPH1, DLAT, DLG3, DMD, SARDH, EGF, EIF2S3, EXT2, ACSL4, FGF12, GABRD,
GAMT, GATA4, GDI1, GRID2, GRN, GRIK2, GUSB, HCFC1, HNMT, HNRNPK, NDST1, KCNC1, KCNMA1, MAPT, MECP2, NDUFA6, NDUFS1, NONO, PAK1, PAK3, CHMP1A, PIGC, PIGH, PMM2, PSEN1,
RAC1, RPS6KA3, CLIP1, SARS1, SCN2A, SET, ST3GAL3, SKI, SMARCA2, SMARCB1, SNAP25, SYP, TAF2, TAF6, TBCD, TSPAN7, TRIO, UBE2A, UBE3A, VCP, EZR, VLDLR, ZNF711, ZNF41, ZNF148,
TUSC3, KAT6A, USP9X, SMC1A, TRRAP, PRSS12, KCNAB2, RNASET2, GPAA1, CRADD, SQSTM1, AP1S2, SMC3, AP4M1, LARGE1, AIMP1, NRXN1, MED23, ARHGEF6, TECR, FRMPD4, KIF14, MED12, APC2, WARS2,
TUBB3, TUBB4A, SLC35A1, POMT1, MTHFS, AP4B1, KDM5B, MID2, IL1RAPL1, WDR45, AP4S1, PLPBP, MAN1B1, CHSY1, CNKSR2, TNIK, IQSEC2, CIC, WASHC4, MED13L, AP4E1, SLC39A14, KAT6B, ATP6V0A2, FRRS1L,
KIF4A, FTSJ1, MTO1, RTTN, CHMP2B, CNTNAP2, WIPI2, FBXL3, CCDC22, DCPS, GMPPB, POMT2, SLC45A1, KCNK4, NDUFA13, MRPS2, RLIM, CRBN, RSRC1, GPR88, TREM2, TMEM106B, CNNM2, CC2D1A, NSUN2,
ADPRS, SOBP, LINS1, ATAD3A, FOXRED1, FRMD4A, NGLY1, VPS11, HDAC8, FMN2, KIF15, FERRY3, GJC2, GATAD2B, TRMT5, TRAPPC11, STEEP1, PRDM16, SLC39A8, UPF3B, MBOAT7, FKRP, FBXO31, ALG9, ALG13,
ZC3H14, PGAP1, EDC3, NUBPL, SLC19A3, LMAN2L, MED25, LAS1L, TRAPPC9, POMK, UQCC2, COG8, SLC9A7, WDR73, HS6ST2, TBCK, FOXP2, RAB39B, MTFMT, METTL23, PTCHD1, B3GALNT2, NAGS, SASS6, ARX,
C9orf72, NALCN, KANSL1, UNC80, HEPHL1, ZNF81, USP27X, SNHG14
